# anauxetic dysplasia 1

Organism: Rattus norvegicus
Source: Rat Genome Database disease ontology annotations
Evidence codes: ISO sequence orthology

An anauxetic dysplasia that has material basis in homozygous or compound heterozygous mutation in the RMRP gene on chromosome 9p13.

Genes annotated directly (1):
- Pop1 (POP1 ribonuclease P/MRP subunit): ISO from CTD

Identifier: DOID:0050640
Synonyms: ANXD; ANXD1; Spondylometaepiphyseal dysplasia, Anauxetic type; Spondylometaepiphyseal dysplasia, Menger type
Parent terms: is a autosomal recessive disease; is a anauxetic dysplasia
